GO term: regulation of defecation
Species: Homo sapiens
Database: Gene Ontology annotations
Description: Any process that modulates the frequency, rate or extent of defecation.
Identifier: GO:2000292
Parent terms: is a regulation of digestive system process; is a regulation of excretion
Regulates: regulates defecation
Child terms with annotated genes: negative regulation of defecation (1)
Aspect: biological process
Evidence codes: IEA electronic annotation; ISS sequence or structural similarity

Genes annotated directly (2):
- DRD2 (dopamine receptor D2): involved in, ISS; IEA
- GHSR (growth hormone secretagogue receptor): involved in, ISS; IEA

Further genes annotated to more specific terms (1):
- NPSR1 (neuropeptide S receptor 1)
